Postsynaptic Density Organization (GO:0097106)
Homo sapiens, Enrichr library GO Biological Process 2026

Set type: genes annotated to a Gene Ontology biological process
Resource: http://www.geneontology.org/

Genes (9):
LRRC4, NLGN1, NLGN2, NRXN1, NRXN2, PTEN, RELN, SHANK3, TMEM108
